Epigenetic regulation of adipogenesis genes by MLL3 and MLL4 complexes
Rattus norvegicus, Reactome, Enrichment Map gene sets

Identifier: R-RNO-9851695.1
Note: members projected from human orthologs

Genes (55):
Med6, Ncor2, Ncoa3, Cdk5, Med12, Rb1, H2bc27, H2bc1, H2ab2, H2aj, Ncoa2, Med17, Pparg, Med4, Rxra, Abl1, H2ac4, Hist1h2bc, Ppargc1b, H2ac10, Crebbp, Med10, Med20, H2ac18, Hdac3,
Ncoa1, Sirt1, Ppargc1a, Tbl1x, Cdk8, Ncoa4, Med31, H2bc12, ENSRNOG00000066901, Hist1h2bo, H2az2, Gps2, Med23, ENSRNOG00000062927, Med13, Med14, Med16, Tbl1xr1, Med27, Ajuba, H2ax, Med1, Hist1h2bq, Ep300, H3c15,
H3f3b, H4c1, Ccnc, Med24, Med30
